Organism: Homo sapiens
Source: ChEA3 tissue library, colon
Content: genes co-expressed with the factor in samples of this tissue

Co-expressed genes (300):
ARHGAP18, GUF1, ANKRD26, CRYZP1, ZNF254, CAMK2D, ANKRD17, CLDN20, ATP1B1P1, MAGI1, ZNF845, CCDC18, NUDT12, ARHGAP12, TTC12, ZNF649, TAS2R43, CTPS2, RMDN1, NECTIN3, TCERG1, ERI2, GIN1, DENND4C, ZNF84,
TAS2R31, PPIG, TAS2R63P, YES1, ZNF518B, TIGD2, INVS, TAS2R3, MTERF1, SPICE1, AGPS, RP11-384B12.3, AP000866.1, EHBP1, RP11-673D15.8, METTL15, ZNF507, HSDL2, VPS26BP1, DNM3, SNX13, GPATCH2, CHM, PALB2, TMEM161B,
PTER, AC084219.2, RP11-5N19.3, PAWR, CNOT4, ARB2A, B3GALT2, FBXO38, CCDC14, AC005042.2, CTC-455F18.3, ACOT13, ZNF195, GCFC2, KCTD4, TAS2R46, TAS2R20, DOP1A, RNF14, HSPD1P11, STAM, FAT1, RP11-317B17.4, OTUD6B, AC026348.1,
FSBP, PRPF40A, DPP8, SASS6, STK39, TAS2R50, UCHL5, CLOCK, RP11-18B3.2, AC003989.4, POLQ, ULK4, TRMT13, TBC1D19, SNAPC3, RP11-797J4.1, GCOM1, TAS2R18P, PANK3, CEP290, RNF169, EMC2, C1GALT1P1, CMTR2, SPIN3,
RP11-289A15.1, PLA2G12A, ARMCX5, STX17, NHLRC2, AP3M1, RP11-174F8.1, RP11-443F16.1, DNAH14, BTBD3, LRBA, UBR3, FERRY3, RP11-30L15.4, RP11-1023L17.1, PHF3, PKN2, USP45, PEX13, ANKRD36C, CEP295, ZFR, TRAF6, KIAA0753, PHIP,
TBCK, SLC30A9, TAS2R30, PRPF18, DIAPH2, PIGFP2, ZNF45, VWDE, AC159540.14, PDHA1P1, ETAA1, KRR1P1, GPATCH2L, PSD3, OR6A2, OR2D3, TRMT11, ZNF782, ZNF644, RBM41, AL133244.1, POU2F1, PIBF1, IMPG1, RP11-162G10.1,
VPS37A, FBXW8, PHF20L1, ZSCAN31, ZNF292, ARID2, CDKAL1, PTPN4, RP11-506H20.2, TAS2R14, TSGA10, TTC14, RP11-777B9.1, MET, ZNF223, SRFBP1, RPS6KC1, ANKRD36B, SLC36A4, RAB28, ZNF417, MNS1, RP4-682C21.2, RP11-767L7.1, SNX5,
TCF12, OR2A13P, MPP7, ACACA, FIP1L1, ZNF81, RP11-420K10.1, TAS2R19, WDR11, ERCC8, AC069063.2, KIF2A, GOLGA5, KCTD9, PDS5B, CEP70, PTAR1, CLCN3, RP11-553D4.2, ZNF28, RPL17P17, DCUN1D4, RP11-329J18.4, XPO4, MYSM1,
PPP1R9A, DST, SENP1, PTPRK, MFSD1P1, ZNF572, ZNF654, PIK3C2A, AC097721.1, TRMT10A, AC002075.3, DHX35, ANKRD36, GTF2H2C, SRP72P2, MBTD1, MINDY3, ZNF221, SMC6, XYLB, AC011290.5, SLC25A14P1, LDAH, OMG, STAU2,
OR7A19P, AC092881.1, UPRT, STAMBP, DHX15, FAM185A, RP11-320P11.1, CTD-2560C21.1, OR51B3P, AP004290.1, ANKRD26P4, HMGA2, AIMP1P2, ZC2HC1A, TP53BP1, NANOGP5, HMBOX1, ZNF518A, TSTD2, RPL23AP82, ZZZ3, RP11-573M3.3, MAP4K5, RP11-608O8.2, TAS2R6P,
SEC24B, IMMP2L, AC013410.1, INPP4B, ERVFRD-3, MED28P3, CTD-2566J3.2, ZNF799, MRPS30, POLI, AGGF1P1, FSD1L, DHX36, PPP2R3A, SH3RF1, ADH5, PTPDC1, BLID, ATRX, RPE65, WRN, DUS4L, RPL7AP23, MRE11, HNRNPA1P49,
MTR, OR51B2, LARS1, SHTN1, FANCC, GPR22, RP11-568G11.4, MARK3P1, ZSCAN23, BRCA2, IGF2BP2, C5orf24, WARS2, ZNF226, CYP19A1, RP11-677M14.6, NCR3LG1, ZNF141, HNRNPRP1, ZNF749, AMMECR1, NAA35, CAPN7, RNF141, OR7E128P

Transcription factor: ZNF112 (zinc finger protein 112)
